Organism: Mus musculus
Source: ChIP-Atlas target genes
Method: ChIP-seq peaks within 1 kb of the transcription start site, averaged over public experiments; at most 1,000 genes are listed

Genes ranked by mean peak score (1000):
Sfi1, Asmt, Sspn, Plagl1, Nap1l5, Stag3, Gpc2, Nnat, Oasl1, Inpp5f, Pgk1, Adprs, Dux, Micu2, Plekhg4, Meiosin, Sh3glb1, Exd1, Chp1, Fkbp6, Eif5a2, Nipsnap2, Dhrs13, Hdac2, Kdm3b,
Ppp1r3e, Ciart, Cops7a, Trim44, Trim80, Peg3, Rapgef1, Kbtbd6, Med4, Abcc12, Kbtbd7, Gins4, Commd1, Sox30, Spata22, Zrsr2-ps1, Atp5mc2, Fut8, Pnpla1, Retreg2, Cnppd1, Zranb2, Stk31, Usp29, Sgce,
Peg10, Ddx4, Zcwpw1, Erdr1x, Tex19.1, Neto2, Smarca5, Gm2237, Nanos1, Morc2a, Ube2q1, Zdbf2, Serf1, Mest, Nudt15, Cpsf1, Gm51573, Slc48a1, Vps36, Vmn2r4, Cep164, Mepce, Rgcc, Zpbp, Zbtb40,
Otud4, Gas2, Fancf, Auh, Gm3752, Slc33a1, Tex12, Xkr6, Tsnax, Gm3739, Smc6, Gen1, Dhx40, Acbd4, Ttc17, Dffb, Fscn2, Synm, Tmem185b, Mkrn3, Zfp280d, A430005L14Rik, Cep104, Rnf130, Snurf,
Snrpn, Atp9a, Calm3, Cetn3, Ccne2, Spop, Dazl, Rbm17, Ptpdc1, Hormad1, Tasor, Prss50, Zfp518a, Gm3636, Fbxo33, Akap11, Sfswap, Mfsd1, E2f6, Zfp277, Dock4, Zfp268, Ptprs, Plcd3, Sec63,
Hsf5, Dynlt2a2, Dynlt2a3, Zcwpw2, Azi2, Tdrd1, Mllt1, Impact, Stpg2, Smap1, Gm13285, Igf2r, Gpam, Tcte3, Gm13276, Zbtb8a, Mga, Clk4, BC049762, Dpysl2, Anapc11, Alyref, Kdm3a, Cmc1, 2610042L04Rik,
Myrf, Rrs1, Cilk1, Pkn3, Pfn1, Rpe, Mrpl21, Ighmbp2, Hmga1b, Hmga1, Zfp882, Rasef, Osbpl1a, Mael, Tmem267, Obi1, Ermardl1, Trp53, Wrap53, Dut, Slc25a31, Tdrkh, Pcid2, Cul4a, Ube2j2,
Eif2b5, Man2b2, Mtg1, Ccdc110, Map10, Igfbp3, Ctnnd1, Bglap3, Nr3c1, Mcts2, Bmp2k, Gm13290, Gm13289, Nsun3, C330018D20Rik, Hspa4l, Smc1b, Zfyve16, Cc2d1a, Brme1, Pogk, Tfdp1, Ercc6l2, Med31, 4930563E22Rik,
Ube3d, Piezo1, Slc39a10, Paqr9, Ermardl2, Rcvrn, Parp11, Hjurp, A730008H23Rik, Pink1, Mcrip1, Tcam1, Fut2b, Mrpl44, Zfp991, Wscd1, Aip, Akap19, Rps29, Gm13275, Iho1, Atf4, Apba1, Map3k15, Ccdc158,
Mov10l1, Ubxn2a, Cmss1, Casp7, Tm7sf3, Mettl9, Zfp978, Mpp7, Slc44a1, Gm21190, Dagla, B3glct, Rbm46, Kbtbd12, Gm13287, Atf7ip, Top1mt, Zfp385b, Prdm2, Yipf2, Timm29, Mtln, Mettl25, Ccdc59, Boll,
Mesp2, Ankrd37, Lamp1, Opa1, Mapk8, Ap1g1, Txnl4b, Rnf17, Dhx38, Zmym6, Ugt8a, Trim52, Nsfl1c, Ubfd1, Ears2, Trp53rkb, Rsad1, Hoga1, Vps16, Pced1a, Dgat2, Clptm1l, Tmem64, Zdhhc6, Vti1a,
Gm3667, Adrm1, 4930447C04Rik, Btbd18, Samd1, Ttc32, Phf7, Bap1, Papolb, Fitm2, Xtbd1, Sycp1, H2al1k, Sgpl1, Lrrc58, Capn10, Champ1, Kbtbd2, Cstf2t, Gm3411, Comtd1, Ermard, Tle7, Alkbh3, Spaca1,
Rxylt1, Ncbp2, Ncbp2as2, Cpeb1, Ilkap, Lipo2, Gtf3c3, Tasor2, Asb8, Nrxn1, Cntln, D1Pas1, Ddx47, Ppp2r5a, Rnf212b, Ccdc166, Ikbip, Apaf1, Henmt1, Ddx43, Ndufs7, Stx4a, Sumo3, Ppp1r3d, Fam217b,
Klhl22, Adad1, Hspe1, Hspd1, Dnajc11, Als2, Supv3l1, Dnajb3, Skil, Mterf1b, Hexa, Cmtr2, Ercc6, Mrs2, Wiz, Ivns1abp, Rubcn, Wdr36, Sgo2b, Cutc, Cox15, Sycp2, H3c15, H3c14, Ddhd2,
Ppfibp1, Rab8a, Klkb1, Fyttd1, Dnajc13, Gpr176, Gm13272, Zfp398, Vps29, Rad9b, Sumo2, Nip7, Cog8, Plod2, Exo1, Uhrf2, Mrps18c, Helq, Ppm1a, B4galt7, Agpat5, Kmt2a, Atxn7l3b, Uqcc2, Rmdn1,
Mis18bp1, Exosc8, Ddah1, Alg5, Heatr6, Snrnp200, Rnf157, 1810024B03Rik, Stag1, Cry1, Abhd18, Fnta, Stx16, Rnf212, Agbl3, Tyw5, Maip1, Dazap1, Sart3, Iscu, Clpb, Cbl, Supt7l, Slc4a1ap, Mrpl39,
Nvl, Man1a2, Usp47, H4c18, Ggct, Tatdn3, Nsl1, Spo11, Usf1, Trank1, Man2a2, Clcn4, Exosc10, Rassf8, Zfp984, Fmnl3, Mtx3, Pdxp, Ddx20, Gm17266, Taco1, Mtx2, Zfp433, Gm32687, Errfi1,
Gpbp1, Cyp21a1, Foxp1, Togaram1, Klhl28, Nudt9, Mff, Mrpl3, Rpl27, Map3k5, Snta1, Ccdc88a, Atl3, H4c12, Taf9, Rad17, Ak6, Gtf2f2, Kcnd3, Kti12, Zkscan2, Hsph1, Tmed3, Tdrd12, Rdm1,
Ubr4, Utp3, Fam178b, Rad54l2, Ccnj, Slc51b, Cdk6, Mars2, Zfp560, Uhmk1, Pemt, Cox20, Tnfaip3, Tesmin, Pbx3, Ddx17, Mthfsl, Fzd3, Nptx2, Calhm6, Mei1, Dpep3, Pom121, Supt4a, Top6bl,
Rbsn, Rap1gds1, Guf1, Eif1ad, Saysd1, Fbxw4, Pyurf, Fer, Trim59, Zc3h18, Srp19, Nmnat1, Lzic, Smg8, Pfkfb3, Eid1, Lsm11, Zfp800, Msh4, Kcnb1, Cldn34c1, Syce1, Hook1, Ocstamp, Crybg1,
Prr23a2, Phf20, Nup214, Tox4, Rab2b, Gm9222, Scube3, Rad50, Ccdc57, Otud1, Klhdc4, Bms1, Trmt2a, Ranbp1, Prkag2, Pdcd7, Bod1, Sdf4, B3galt6, Mesd, Btbd8, Wwp1, Elovl5, Cep41, Urgcp,
Cops8, Mettl13, Stk32c, Eddm13, H2bc4, H2ac6, Brpf1, Birc6, Zfp623, Meioc, Adgra3, Med6, Dmxl2, Ndufb5, Mrpl47, Cacnb2, Nprl3, Rabl6, Haspin, Cpne2, Ap1ar, Pus3, Mtss1, Ddx25, Slk,
Pex2, Hps5, Gtf2h1, Dnah8, Dpy19l4, Slc60a2b, Arpc2, Sybu, Hemk2, Pus10, Psmg2, Krr1, Hdgf, Dcp1a, Sil1, Psmf1, Foxn2, Ptp4a3, Gm3500, Ptar1, H2-Q8, H2-Q6, Lipo3, Ppm1l, Usp36,
Thoc1, Tbc1d12, Rps6ka5, Psme3, Tmem242, Zfp438, Minpp1, Abca3, Nucks1, Ankrd13c, Wrnip1, Tfrc, Ppil4, Mrpl20, Slc7a2, Cacnb3, Vamp9, Mlf1, Wdr53, Ptbp3, Fbxo45, Stx18, Pts, Drg2, Mrpl30,
Mitd1, Pabir1, Pih1d2, Nkapd1, Zdhhc14, Trmo, Ndufaf4, Snx18, Letm2, Gtf2ird2, Ybx2, Wdr25, Wars1, Pdzrn3, Nup205, Got2, Dnajb9, Rbbp5, Uba5, Rybp, Krtap4-16, Acad11, Fam174b, Tbc1d7, Acsf3,
Prss48, Dnttip2, Adam23, Ahi1, Stra8, Adcy1, Ubqln1, Topaz1, Suclg2, Pcgf5, Ap4e1, Tmem181a, Rnf166, Ctu2, Smim10l1, Morc3, Kctd15, Zcrb1, Ube2f, Pphln1, Banf1, Slc35b3, Rbm48, Pex1, Adcy9,
Vmn1r48, Zfp41, Nploc4, Atp6v1h, Romo1, Nfs1, Rictor, Tmem165, Cdk5rap2, Nudcd3, Fam204a, Ulk2, Rpp38, Prkacb, Nup133, Kctd5, Pygo1, Prmt3, Gnas, Pus7l, Irak4, Abhd17b, 1110059E24Rik, Trap1, Fyn,
Gm4779, 8030474K03Rik, Zcchc3, Dus1l, Ddx52, Dock8, Hectd2, Kbtbd13, Gorasp2, Pex3, Crtac1, Adat2, Sanbr, Klf9, Tbccd1, Dnajb11, Gm3264, Tpm1, Meiob, Prkca, Zfp958, Fancl, Rab33b, Mplkipl1, Gm10406,
Smc5, Mterf1a, Chic2, Bcl7b, Angel1, Acad9, Lingo1, Dhx8, Gab1, Med23, Bptf, Pdcd4, Zfp105, Tram1, Dtwd2, Tma16, H2bc12, H2ac12, Rab11fip2, Acat1, Spata31e2, Fem1al, Elovl4, Dgkh, Slc35f2,
Tfdp2, Cdc16, Agk, Fam91a1, Cdk11b, Abca17, Zbtb21, Lipe, Ccdc167, Nbea, Prr19, Pfn4, Trmt10c, Washc4, Garre1, Tram1l1, Bspry, Pelp1, Strap, Rcbtb2, Slc26a2, Eps15, Dlgap2, Fam185a, Ccdc146,
Camta1, Epc2, Cacna2d1, Abca14, Btg3, Ezh2, 4930524B15Rik, Prlhr, Dtx4, Fam184a, Zfp790, Pcolce2, Prkar2b, Tmem101, Tmprss12, Slc4a2, Fam135a, Aldh18a1, Trnt1, Tm9sf3, Rnf216, Nup54, Dcaf10, Ccar1, Plpp6,
Spata6l, Mettl6, Eaf1, Ugp2, Ift70a1, Rnls, Pou2f1, Kif2a, Dtd2, Tfpt, Terb1, Prpf31, Mafk, Nelfa, Siah2, Gpcpd1, Lrrc10b, Fam8a1, Eml2, Ripk4, Ndufaf1, Dnaja1, Cenpw, Usp38, Vezt,
Fgd6, Slc25a25, Naif1, Btbd1, Erc2, Chd8, Eps8, Arih1, E2f1, Npepps, Tpp2, Pdss1, Ubxn4, Rfxap, Btbd9, Tacc1, Pdp1, Potefam3b, Zdhhc3, Lonrf1, Exosc7, Nrg2, Ube2g2, Ptp4a1, Clns1a,
Smg7, Rrp1b, Rangap1, Stx17, Foxp2, Ap1b1, Tshz1, Mrps31, Trpc6, Tet2, Gpr180, Cd47, Zranb1, Pde8a, Suz12, D030056L22Rik, Chordc1, Me2, Klf11, Tnpo3, Neurl4, 2810408A11Rik, Zc3h15, Gdpd1, Gm13279,
Ttyh3, Smad2, Fxn, Eif3a, Brf2, Cox5b, Ldah, Ccdc85c, Zfp770, C2cd4b, Hacd2, Fra10ac1, Yy2, Ube3c, Pnldc1, Borcs5, Mapkapk5, Kras, Phyhipl, Sgpp1, Cdip1, Galk2, Cops2, Armc8, Plekha1,
Nt5m, Mocs3, Jag2, Ppp1r3c, P4ha2, Dhx36, Ecpas, Cog2, Gm13278, Eif3e, Sycp3, Cdca7l, Uspl1, Tut7, Fbxl3, Tafa5, Klhl7, Galnt13, Atp2b1, Scn8a, Rmi2, Dhx33, Prdm15, Cep76, Atg16l1,
Trim35, Rlf, Pim1, Lrfn2, Cyp2t4, Kdm7a, Hnrnpa2b1, Cbx3, Erlin1, Samtor, Pex12, Zc3h14, Slc25a28, Actr10, Tssk6, Smad5, Ndufa13, Vps13a, Efnb2, Rfk, Hoxd1, Zzz3, Rsph3b, Dhodh, Lrriq3,
H4c11, Fpgt, Intu, Nktr, Esyt2, Bid, Ccdc71l, Zdhhc17, Slc39a6, Elp2, Atp2a2, Epb41l4b, Irag2, H4c9, Top1, Polr2m, Cstf1, Aurka, Urb2, Taf5l, Klf14, Aebp2, Smndc1, Rpf1, Ndufb3,
H2bc22, H2ac22, Hycc2, Prr23a1, Flywch1, Eeig2, Arsb, Mpzl3, Mlycd, Cpped1, Trpm3, Selenos, Rbm34, Rprm, Lypd4, Dmrtc2, Cfap298, Apbb2, Atp5mc3, Sh3bgrl2, Matcap1, Odad1, Gpr137, Bad, Nhlrc2,
Dclre1a, Ublcp1, Tpgs1, Rgmb, Gins3, Tcta, Rhoa, Coq2, Brdt, Rmp24, Xpnpep3, Taf7l2, St13, Nuak2, Ltbp2, Rae1, Rab6a, Naf1, Nubp1, Sdhaf2, Raph1, Dnajc27, Cpsf7, Clcn3, Shcbp1l

Factor: Setdb1 (SET domain, bifurcated 1)
